# arrhythmogenic right ventricular dysplasia 8

Organism: Mus musculus
Source: Alliance of Genome Resources disease annotations
Evidence codes: IEA electronic annotation; TAS traceable author statement

An arrhythmogenic right ventricular dysplasia that has material basis in heterozygous mutation in the gene encoding desmoplakin (DSP) on chromosome 6p24.

Associated genes (1):
- Dsp (desmoplakin): implicated, TAS (Dsp<tm1Efu>) PMID:24108106 | implicated via orthology, IEA based on DSP (Hsa)

Identifier: DOID:0110076
Synonyms: arrhythmogenic right ventricular cardiomyopathy 8; arrhythmogenic right ventricular cardiomyopathy, type 8; ARVC8; ARVD8; familial arrhythmogenic right ventricular dysplasia 8
Parent terms: is a arrhythmogenic right ventricular cardiomyopathy; is a autosomal dominant disease
